# Highly expressed in Fibroblast trophoblast

Organism: Mus musculus
Source: miEAA, Cellular miRNAome Highly expressed mature

microRNAs (14):
mmu-let-7c-5p, mmu-let-7f-5p, mmu-miR-100-5p, mmu-miR-10a-5p, mmu-miR-10b-5p, mmu-miR-143-3p, mmu-miR-21a-5p, mmu-miR-22-3p, mmu-miR-222-3p, mmu-miR-26a-5p, mmu-miR-27a-3p, mmu-miR-30a-5p, mmu-miR-92a-3p, mmu-miR-99b-5p
